Relations of Homo sapiens ILK in curated interaction databases, through Pathway Commons

ILK interacts with ABCE1 (IntAct/BioGRID) [PMID 23455922]; ABCF2 (IntAct/BioGRID) [PMID 25852190]; ACACA (IntAct/BioGRID) [PMID 17353931, 23455922]; ACAP2 (BioGRID) [PMID 35831314]; ACP6 (IntAct/BioGRID) [PMID 17353931]; ADAM12 (BioGRID) [PMID 22767580]; ADNP (IntAct/BioGRID) [PMID 25852190]; AIFM1 (IntAct/BioGRID) [PMID 23455922, 25852190]; AIP (IntAct/BioGRID) [PMID 32707033]; AKAP8 (IntAct/BioGRID) [PMID 25852190]; AKAP8L (IntAct/BioGRID) [PMID 23455922, 32707033]; AKT1 (BioGRID/HPRD) [PMID 9736715, 11313365, 11825911, 18339839]; ALYREF (IntAct/BioGRID) [PMID 25852190]; APEX1 (BioGRID) [PMID 28986522]; ARMC6 (IntAct) [PMID 17353931]; ARRB1 (IntAct) [PMID 23877428]; ARRB2 (IntAct) [PMID 23877428]; ATAD3A (IntAct/BioGRID) [PMID 23455922]; ATP1A1 (IntAct/BioGRID) [PMID 25852190, 32707033]; ATP2A2 (IntAct/BioGRID) [PMID 23455922, 25852190, 32707033]; ATP5F1A (IntAct/BioGRID) [PMID 25852190]; ATP5F1B (IntAct/BioGRID) [PMID 25852190]; ATP5ME (IntAct/BioGRID) [PMID 25852190]; ATP5MK (IntAct/BioGRID) [PMID 25852190]; ATXN10 (IntAct) [PMID 17353931].
ILK interacts with AUP1 (IntAct/BioGRID) [PMID 17353931]; BAG2 (IntAct/BioGRID) [PMID 25852190]; BRCA1 (BioGRID) [PMID 34591612]; BRD7 (BioGRID) [PMID 30940648]; BTF3 (BioGRID) [PMID 33644029]; CACYBP (IntAct/BioGRID) [PMID 32707033]; CAD (IntAct/BioGRID) [PMID 23455922, 25852190, 26496610, 32707033]; CALU (IntAct/BioGRID) [PMID 25852190]; CANX (IntAct/BioGRID) [PMID 32707033]; CAPRIN1 (IntAct/BioGRID) [PMID 25852190]; CARM1 (BioGRID) [PMID 22863883]; CASP8 (IntAct/HPRD) [PMID 16936772]; CASP9 (IntAct/HPRD) [PMID 16936772]; CAV1 (BIND/HPRD) [PMID 15722199]; CCDC47 (IntAct/BioGRID) [PMID 25852190]; CCDC59 (IntAct) [PMID 17353931]; CCNF (BioGRID) [PMID 36114006]; CCT2 (IntAct/BioGRID) [PMID 23455922, 25852190, 32707033]; CCT3 (IntAct/BioGRID) [PMID 23455922, 25852190, 26496610, 32707033]; CCT4 (IntAct/BioGRID) [PMID 23455922, 25852190, 26496610, 32707033]; CCT5 (IntAct/BioGRID) [PMID 23455922, 25852190, 26496610, 32707033]; CCT6A (IntAct/BioGRID) [PMID 23455922, 25852190, 26496610, 32707033]; CCT7 (IntAct/BioGRID) [PMID 23455922, 25852190, 26496610, 32707033]; CCT8 (IntAct/BioGRID) [PMID 23455922, 25852190, 26496610, 32707033]; CDC25C (BioGRID) [PMID 27432908].
ILK interacts with CDC37 (IntAct/BioGRID) [PMID 32707033, 35831314]; CDC42 (BioGRID) [PMID 31871319]; CDH1 (IntAct/BioGRID) [PMID 25852190]; CDIPT (IntAct/BioGRID) [PMID 23455922]; CDV3 (BioGRID) [PMID 26344197]; CFTR (IntAct) [PMID 31324722, 36012204]; CGAS (BioGRID) [PMID 30471916]; CHMP4B (BioGRID) [PMID 31586073]; CIT (BioGRID) [PMID 31586073]; CKB (IntAct/BioGRID) [PMID 21900206]; CLN6 (IntAct/BioGRID) [PMID 23455922]; CNIH4 (IntAct) [PMID 17353931]; CNNM3 (IntAct/BioGRID) [PMID 23455922, 32707033]; CNP (IntAct/BioGRID) [PMID 32707033]; COPB2 (IntAct/BioGRID) [PMID 17353931]; COPG1 (IntAct/BioGRID) [PMID 17353931]; COPS5 (BioGRID) [PMID 21145461]; CTNNA1 (IntAct/BioGRID) [PMID 25852190]; CTNNAL1 (BioGRID) [PMID 35154481]; CTNNB1 (IntAct/BioGRID) [PMID 25852190]; CTSD (IntAct/BioGRID) [PMID 25852190]; CUL1 (BioGRID) [PMID 21145461]; CUL3 (BioGRID) [PMID 21145461, 35563538]; CUL5 (BioGRID) [PMID 21145461]; CYLD (BioGRID) [PMID 27591049].
ILK interacts with DCD (IntAct) [PMID 17353931]; DDB1 (IntAct/BioGRID) [PMID 17353931, 32707033]; DDOST (IntAct/BioGRID) [PMID 32707033]; DDX17 (BioGRID) [PMID 26344197]; DDX21 (IntAct/BioGRID) [PMID 25852190]; DDX3X (BioGRID) [PMID 17353931]; DDX5 (IntAct/BioGRID) [PMID 25852190]; DHCR7 (IntAct) [PMID 17353931]; DHX15 (BioGRID) [PMID 26344197]; DHX36 (IntAct/BioGRID) [PMID 17353931]; DNAAF5 (IntAct/BioGRID) [PMID 17353931]; DNAJA1 (IntAct/BioGRID) [PMID 25852190]; DNAJA2 (IntAct/BioGRID) [PMID 25852190]; DNAJA3 (IntAct/BioGRID) [PMID 25852190, 32707033]; DNAJB11 (IntAct/BioGRID) [PMID 25852190]; DPM1 (IntAct/BioGRID) [PMID 17353931, 23455922, 25852190]; ECT2 (BioGRID) [PMID 31586073]; EFTUD2 (BioGRID) [PMID 28515276]; EGLN3 (BioGRID) [PMID 26972000]; ELOC (IntAct/BioGRID) [PMID 26496610]; EMD (IntAct/BioGRID) [PMID 25852190]; EML4 (IntAct/BioGRID) [PMID 25852190]; ERH (IntAct/BioGRID) [PMID 17353931]; EWSR1 (IntAct/BioGRID) [PMID 17353931]; FAF1 (BioGRID) [PMID 22863883].
ILK interacts with FANCI (IntAct/BioGRID) [PMID 17353931, 23455922, 32707033]; FAR1 (IntAct/BioGRID) [PMID 32707033]; FASN (IntAct/BioGRID) [PMID 23455922, 25852190]; FAT1 (IntAct/BioGRID) [PMID 25852190]; FBL (IntAct) [PMID 17353931]; FBXO6 (BioGRID) [PMID 22268729]; FBXW7 (BioGRID) [PMID 33658012]; FERMT1 (BioGRID) [PMID 25086068]; FERMT2 (BioGRID) [PMID 25086068, 26344197, 29237230]; FERMT3 (BioGRID) [PMID 25086068]; FKBP4 (IntAct/BioGRID) [PMID 32707033]; FKBP5 (IntAct/BioGRID) [PMID 25036637, 32707033]; FKBP8 (IntAct/BioGRID) [PMID 32707033]; FN1 (IntAct/BioGRID) [PMID 19738201]; GCN1 (IntAct/BioGRID) [PMID 23455922, 25852190, 32707033]; GEMIN4 (IntAct/BioGRID) [PMID 17353931]; GGT7 (IntAct/BioGRID) [PMID 32707033]; GLUD1 (IntAct/BioGRID) [PMID 23455922, 32707033]; GSK3B (BioGRID/HPRD) [PMID 9736715, 16799642, 22767580]; HAUS5 (IntAct/BioGRID) [PMID 23455922]; HAX1 (IntAct/BioGRID) [PMID 25852190, 32707033]; HEATR1 (BioGRID) [PMID 17353931]; HIF1AN (IntAct/DIP/BioGRID) [PMID 17003112, 26972000]; HLA-A (IntAct/BioGRID) [PMID 25852190, 32707033]; HNRNPF (IntAct/BioGRID) [PMID 25852190].
ILK interacts with HNRNPL (IntAct) [PMID 17353931]; HNRNPM (IntAct/BioGRID) [PMID 25852190]; HSP90AA1 (IntAct/BioGRID) [PMID 22939624, 32707033, 35831314]; HSP90AB1 (IntAct/BioGRID) [PMID 22939624, 32707033]; HSPA1A (BioGRID) [PMID 32687490]; HSPA1B (BioGRID) [PMID 32687490]; HSPA1L (BioGRID) [PMID 33961781]; HSPA2 (IntAct/BioGRID) [PMID 28514442, 33961781]; HSPA6 (IntAct/BioGRID) [PMID 28514442]; HSPA7 (BioGRID) [PMID 32687490]; HSPA8 (IntAct/BioGRID) [PMID 28514442, 32687490, 33961781]; HSPB1 (IntAct/BioGRID) [PMID 17353931, 25852190]; HSPE1 (IntAct) [PMID 17353931]; HSPH1 (IntAct/BioGRID) [PMID 22863883, 25852190]; ICAM5 (IntAct/BioGRID) [PMID 26496610]; IGF2BP1 (IntAct/BioGRID) [PMID 17353931]; ILF3 (IntAct/BioGRID) [PMID 25852190]; ILKAP (IntAct/BioGRID/HPRD) [PMID 11331582]; ILVBL (IntAct/BioGRID) [PMID 23455922, 32707033]; IMMP1L (IntAct/BioGRID) [PMID 31617661]; IMMP2L (IntAct/BioGRID) [PMID 31617661]; IPO7 (IntAct/BioGRID) [PMID 25852190]; IRS4 (IntAct/BioGRID) [PMID 23455922]; ITGA5 (BioGRID) [PMID 8538749]; ITGAV (BioGRID) [PMID 8538749].
ILK interacts with ITGB1 (BIND/BioGRID/HPRD) [PMID 8538749, 18339839, 26172215]; ITGB2 (HPRD) [PMID 9736715]; ITGB3 (BIND/BioGRID) [PMID 12372433]; ITGB4 (IntAct/BioGRID) [PMID 25852190]; KCTD5 (IntAct) [PMID 17353931]; KHK (IntAct) [PMID 17353931]; KIF14 (BioGRID) [PMID 31586073]; KIF23 (BioGRID) [PMID 31586073]; KIF2A (IntAct/BioGRID) [PMID 26496610]; KIFBP (IntAct/BioGRID) [PMID 32707033]; KPNB1 (IntAct/BioGRID) [PMID 25852190]; KRT73 (IntAct/BioGRID) [PMID 26496610]; LAMP1 (BioGRID) [PMID 36736316]; LASP1 (IntAct/BioGRID) [PMID 25852190]; LIMS1 (BIND/IntAct/DIP/BioGRID/HPRD) [PMID 10022929, 11331308, 12167643, 15565145, 17353931, 18339839 and 21 more]; LIMS2 (IntAct/BioGRID) [PMID 12167643, 23455922, 32707033, 36736316]; LMNA (IntAct/BioGRID) [PMID 25852190]; LMNB1 (IntAct/BioGRID) [PMID 25852190]; LONP1 (IntAct/BioGRID) [PMID 23455922, 32707033]; LPCAT1 (IntAct/BioGRID) [PMID 23455922, 32707033]; LSM11 (IntAct/BioGRID) [PMID 26496610]; MAGED1 (IntAct/BioGRID) [PMID 23455922]; MAPK1 (IntAct/BioGRID) [PMID 31980649]; MAPK3 (IntAct/BioGRID) [PMID 31980649, 32707033]; MARS1 (IntAct/BioGRID) [PMID 17353931].
ILK interacts with MATK (BioGRID) [PMID 19299420]; MAX (BIND) [PMID 12808131]; MBP (BioGRID) [PMID 11402068]; METTL2B (BioGRID) [PMID 35831314]; MIF (IntAct) [PMID 17353931]; MIPEP (IntAct/BioGRID) [PMID 21900206]; MMS19 (IntAct/BioGRID) [PMID 17353931]; MOV10 (BioGRID) [PMID 22658674]; MRPL44 (IntAct/BioGRID) [PMID 26496610]; MTHFD1L (IntAct) [PMID 17353931]; MTM1 (BioGRID) [PMID 27432908]; MTOR (BioGRID) [PMID 18339839]; MYC (BIND/BioGRID) [PMID 12808131, 29467282]; MYO1D (IntAct/BioGRID) [PMID 17353931]; NAP1L1 (IntAct/BioGRID) [PMID 25852190]; NCK2 (BioGRID/HPRD) [PMID 10022929]; NDUFA4 (IntAct/BioGRID) [PMID 23455922]; NDUFS3 (IntAct/BioGRID) [PMID 23455922]; NOC2L (IntAct/BioGRID) [PMID 17353931]; NOTCH1 (BioGRID) [PMID 17526737]; NSMCE2 (IntAct/BioGRID) [PMID 26496610]; NUP205 (IntAct) [PMID 17353931]; NUP93 (IntAct) [PMID 17353931]; NXF1 (BioGRID) [PMID 22658674]; OGT (BioGRID) [PMID 32994395].
ILK interacts with OTUD4 (IntAct/BioGRID) [PMID 17353931]; OXA1L (IntAct/BioGRID) [PMID 25852190]; PARVA (IntAct/BioGRID/HPRD) [PMID 11331308, 12432066, 16189514, 17353931, 17553790, 21516116 and 19 more]; PARVB (BIND/IntAct/BioGRID/HPRD) [PMID 11402068, 12372433, 15467740, 17353931, 23455922, 26344197 and 5 more]; PARVG (IntAct/BioGRID/HPRD) [PMID 16517730, 25416956, 26186194, 28514442, 31515488, 32296183 and 1 more]; PCID2 (IntAct) [PMID 17353931]; PDLIM5 (IntAct/BioGRID) [PMID 25852190]; PDPK1 (BioGRID/HPRD) [PMID 11313365]; PFKP (IntAct/BioGRID) [PMID 23455922]; PGAM2 (BioGRID) [PMID 33961781]; PICALM (BioGRID) [PMID 26344197]; PKP2 (IntAct/BioGRID) [PMID 25852190]; PLEKHA4 (BioGRID) [PMID 31091453]; PNKD (IntAct/BioGRID) [PMID 23455922]; PNPLA6 (IntAct/BioGRID) [PMID 26496610]; POFUT2 (BioGRID) [PMID 35831314]; POLR2B (IntAct/BioGRID) [PMID 23455922]; POSTN (IntAct/BioGRID) [PMID 26496610]; PPAT (BioGRID) [PMID 22863883]; PPP1CA (IntAct) [PMID 25593058]; PPP1R12A (HPRD) [PMID 12600888]; PPP5C (IntAct/BioGRID) [PMID 32707033]; PPP6C (IntAct/BioGRID) [PMID 25852190]; PRKAR1A (IntAct/BioGRID) [PMID 25852190]; PRKDC (IntAct/BioGRID) [PMID 23455922, 25852190, 32707033].
ILK interacts with PRKN (BioGRID) [PMID 35256949, 35509820]; PRNP (BioGRID) [PMID 36543142]; PRPSAP1 (IntAct/BioGRID) [PMID 17353931]; PSMB1 (IntAct) [PMID 17353931]; PTGES3 (IntAct/BioGRID) [PMID 32707033]; PTPN11 (BioGRID) [PMID 19299420]; PUF60 (IntAct/BioGRID) [PMID 17353931]; PXN (IntAct/BioGRID/HPRD) [PMID 11304546, 11694518, 17553790, 25852190, 26496610, 31980649]; RAC1 (BioGRID) [PMID 31871319]; RAF1 (IntAct/BioGRID) [PMID 23455922, 25852190, 26496610]; RAN (IntAct/BioGRID) [PMID 25852190]; RANBP9 (IntAct/BioGRID) [PMID 26496610]; RBBP7 (IntAct/BioGRID) [PMID 23455922]; RCN1 (IntAct/BioGRID) [PMID 25852190]; RCN2 (IntAct/BioGRID) [PMID 25852190, 32707033]; RHOA (BioGRID) [PMID 31871319]; RHOF (BioGRID) [PMID 31871319]; RHOJ (BioGRID) [PMID 31871319]; RHOQ (BioGRID) [PMID 31871319]; RHOT1 (IntAct/BioGRID) [PMID 23455922]; RHOT2 (IntAct/BioGRID) [PMID 23455922]; RHOV (BioGRID) [PMID 31871319]; RICTOR (IntAct/BioGRID) [PMID 18339839]; RIPK4 (IntAct/BioGRID) [PMID 26972000]; RMC1 (IntAct/BioGRID) [PMID 33144569].
ILK interacts with RNF19A (IntAct/BioGRID) [PMID 21900206]; RPAP1 (IntAct) [PMID 17353931]; RPL13 (IntAct/BioGRID) [PMID 21900206]; RPN1 (IntAct/BioGRID) [PMID 25852190]; RRP8 (IntAct/BioGRID) [PMID 26496610]; RSU1 (IntAct/BioGRID) [PMID 17353931, 23455922, 25852190, 26186194, 26344197, 26496610 and 5 more]; RUVBL1 (IntAct/BioGRID) [PMID 25852190]; RUVBL2 (IntAct/BioGRID) [PMID 25852190]; S100A9 (IntAct/BioGRID) [PMID 17353931]; SCO2 (IntAct/BioGRID) [PMID 23455922]; SDCBP (BioGRID) [PMID 26172215]; SDF2 (IntAct/BioGRID) [PMID 32707033]; SDF4 (IntAct/BioGRID) [PMID 23455922, 25852190, 32707033]; SEC16A (IntAct/BioGRID) [PMID 32707033]; SEC61A1 (IntAct/BioGRID) [PMID 23455922, 25852190]; SERPINA4 (IntAct/BioGRID) [PMID 21900206]; SF3A1 (IntAct) [PMID 17353931]; SFN (IntAct) [PMID 36931259]; SFXN3 (IntAct/BioGRID) [PMID 25852190]; SH2B3 (BioGRID) [PMID 22441983]; SHC1 (IntAct/BioGRID) [PMID 21900206]; SHMT2 (BioGRID) [PMID 22658674]; SHROOM3 (IntAct/BioGRID) [PMID 25852190]; SIN3A (BioGRID) [PMID 36736316]; SIRPA (BioGRID) [PMID 19299420].
ILK interacts with SLC12A2 (IntAct/BioGRID) [PMID 25852190]; SLC16A1 (IntAct/BioGRID) [PMID 25852190]; SLC16A11 (IntAct) [PMID 28666119]; SLC25A1 (IntAct/BioGRID) [PMID 25852190]; SLC25A10 (IntAct/BioGRID) [PMID 25852190]; SLC25A13 (IntAct/BioGRID) [PMID 25852190]; SLC25A22 (IntAct/BioGRID) [PMID 25852190]; SLC2A1 (IntAct/BioGRID) [PMID 25852190]; SLC4A1AP (IntAct) [PMID 17553790]; SMO (IntAct) [PMID 23877428]; SNCA (BioGRID) [PMID 36634849]; SNRNP35 (IntAct/BioGRID) [PMID 21900206]; SNW1 (IntAct/BioGRID) [PMID 20467437]; SOX2 (IntAct/BioGRID) [PMID 23667531]; SPINT2 (IntAct/BioGRID) [PMID 25852190]; SRPRB (IntAct) [PMID 17353931]; SRRM2 (IntAct/BioGRID) [PMID 25852190]; SSBP1 (IntAct/BioGRID) [PMID 25852190]; SSR1 (IntAct/BioGRID) [PMID 23455922]; SSR4 (IntAct/BioGRID) [PMID 25852190]; STIP1 (IntAct/BioGRID) [PMID 32707033]; STK4 (IntAct) [PMID 23386615]; STOML2 (IntAct/BioGRID) [PMID 32707033]; STUB1 (IntAct/BioGRID) [PMID 23455922, 32707033]; SUGT1 (IntAct/BioGRID) [PMID 32707033].
ILK interacts with SUMO2 (BioGRID) [PMID 32786267]; SYNPO2 (IntAct) [PMID 21643011]; TAF1 (BIND) [PMID 12808131]; TCP1 (IntAct/BioGRID) [PMID 23455922, 25852190, 26496610, 32707033]; TECR (IntAct/BioGRID) [PMID 23455922, 25852190]; TIMM50 (IntAct/BioGRID) [PMID 23455922, 25852190]; TMEM165 (IntAct/BioGRID) [PMID 32707033]; TMSB4X (BIND/HPRD) [PMID 15565145]; TNS3 (IntAct) [PMID 19732724]; TOMM22 (IntAct/BioGRID) [PMID 25852190]; TRABD (IntAct/BioGRID) [PMID 23455922]; TRAFD1 (IntAct/BioGRID) [PMID 23455922]; TRIM25 (BioGRID) [PMID 29117863]; TRIM27 (IntAct/BioGRID) [PMID 25416956, 31515488]; TRIM28 (IntAct/BioGRID) [PMID 25852190]; TRIM67 (BioGRID) [PMID 36215168]; TUBA4A (IntAct/BioGRID) [PMID 25852190]; TUBB2A (IntAct/BioGRID) [PMID 25852190]; TUBB4A (IntAct/BioGRID) [PMID 25852190]; TUBB6 (IntAct/BioGRID) [PMID 25852190]; TWF2 (IntAct/BioGRID) [PMID 21988832]; UBAP2L (IntAct/BioGRID) [PMID 25852190]; UBR5 (IntAct/BioGRID) [PMID 32707033]; UGP2 (BioGRID) [PMID 22863883]; UNC45A (IntAct) [PMID 17353931].
ILK interacts with VKORC1 (IntAct/BioGRID) [PMID 23455922]; VPS26A (IntAct) [PMID 17353931]; VRK2 (IntAct/BioGRID) [PMID 25852190]; WDR6 (IntAct/BioGRID) [PMID 23455922]; XPO1 (IntAct/BioGRID) [PMID 25852190]; XPO7 (IntAct) [PMID 17353931]; YWHAE (IntAct) [PMID 36931259]; ZBTB48 (IntAct/BioGRID) [PMID 21900206]; ZC3HAV1 (IntAct/BioGRID) [PMID 25852190]; ZNF133 (IntAct/BioGRID) [PMID 21900206]; ZNF205 (IntAct/BioGRID) [PMID 21900206]; ZNF568 (IntAct/BioGRID) [PMID 23455922]; ZNF579 (IntAct/BioGRID) [PMID 21900206]; ZNF746 (IntAct/BioGRID) [PMID 21900206]; ZRANB1 (BioGRID) [PMID 35944360].
ILK is in a complex with ARHGEF6 (CORUM) [PMID 15897874]; ATP2A2 (CORUM) [PMID 25208486]; CDC37 (CORUM) [PMID 15882985]; HSP90AA1 (CORUM) [PMID 15882985]; LIMS1 (CORUM) [PMID 20717960]; LIMS2 (CORUM) [PMID 20717960]; PARVA (CORUM) [PMID 20717960]; PARVB (CORUM) [PMID 15897874]; PLN (CORUM) [PMID 25208486].